Organism: Caenorhabditis elegans
Source: Gene Ontology annotations
Aspect: molecular function
Evidence codes: IBA biological aspect of ancestor; IDA direct assay; IEA electronic annotation; ISS sequence or structural similarity

Genes annotated directly (5):
- sdhb-1: contributes to, IDA PMID:15767563 | enables, IEA
- mev-1: contributes to, IDA PMID:15767563
- sdha-1: contributes to, IDA PMID:15767563; IBA | enables, IEA; ISS
- sdha-2: contributes to, IBA | enables, IEA
- sdhd-1: contributes to, IDA PMID:15767563

GO term: succinate dehydrogenase (quinone) activity
Catalysis of the reaction: a quinone + succinate = a quinol + fumarate.
Identifier: GO:0008177
Parent terms: is a succinate dehydrogenase activity; is a oxidoreductase activity, acting on the CH-CH group of donors, quinone or related compound as acceptor
